Organism: Homo sapiens
Source: miEAA, miRPathDB GO Biological process mature

microRNAs (2):
- hsa-miR-125a-5p
- hsa-miR-125b-5p

microRNA set: positive regulation of growth factor dependent skeletal muscle satellite cell proliferation
